FPR3 (Saccharomyces cerevisiae): relations recorded in curated interaction databases

FPR3 interacts with BMS1 (BioGRID) [PMID 21724601]; CCT2 (IntAct) [PMID 19536198]; CCT6 (IntAct) [PMID 19536198]; DSN1 (BioGRID) [PMID 21107429]; ESS1 (IntAct) [PMID 21179020]; MUS81 (IntAct/BioGRID) [PMID 11805837]; NAB2 (BioGRID) [PMID 19840948]; NAF1 (IntAct) [PMID 14690591]; NET1 (IntAct) [PMID 21179020]; NOC4 (BioGRID) [PMID 29361028]; NOP53 (IntAct/BioGRID) [PMID 15686447, 21179020, 25877921]; ORC1 (BioGRID) [PMID 20595233]; PTK2 (IntAct/BioGRID) [PMID 20489023]; RPF2 (IntAct/BioGRID) [PMID 21926967]; RRS1 (IntAct) [PMID 21179020]; SEN1 (IntAct) [PMID 18342605]; SPC24 (IntAct) [PMID 21179020]; SSA1 (IntAct/BioGRID) [PMID 19536198, 23217712, 26217697]; SSA2 (IntAct) [PMID 16429126, 19536198]; TOM1 (BioGRID) [PMID 27552055]; URB1 (BioGRID) [PMID 15226434].